Bernard-Soulier syndrome
Homo sapiens, DISEASES (Jensen lab), knowledge channel; confidence from 1 to 5

A blood coagulation disease characterized by autosomal recessive inheritance of mucosal bleeding, purpuric skin bleeding, epistaxis, and menorrhagia with prolonged bleeding times, enlarged platelets and absence of platelet aggregation in response to von Willebrand factor that has material basis in mutation in the GP1BA gene, the GP1BB gene, or the GP9 gene which are subunits of the platelet membrane von Willebrand factor receptor complex, glycoprotein Ib. The forms of BSS caused by homozygous or compound heterozygous mutation in these genes are here referred to as types A1, B, and C, respectively.

Identifier: DOID:2217
Synonyms: BDPLT1; Bernard-Soulier thrombopathy; BSS; deficiency of platelet glycoprotein 1b; deficiency of platelet glycoprotein Ib; Giant Platelet Syndrome
Parent terms: is a autosomal recessive disease; is a blood platelet disease; is a syndrome; is a Inherited Blood Coagulation Disease

Genes annotated directly (3):
- GP1BA (glycoprotein Ib platelet subunit alpha): confidence 5, MedlinePlus | confidence 4, UniProtKB-KW
- GP1BB (glycoprotein Ib platelet subunit beta): confidence 5, MedlinePlus | confidence 4, UniProtKB-KW
- GP9 (glycoprotein IX platelet): confidence 5, MedlinePlus | confidence 4, UniProtKB-KW
